Compounds and their targets, DGIdb
Organism: Homo sapiens

MAP855: MAP2K1 (inhibitor; CIViC, GuideToPharmacology, JAX-CKB); BRAF (JAX-CKB)
AS-703988: MAP2K1 (inhibitor; ChEMBL); MAP2K2 (inhibitor; ChEMBL)
SELUMETINIB SULFATE: MAP2K1 (inhibitor; ChEMBL); MAP2K2 (inhibitor; ChEMBL)
E-6201: MAP2K1 (inhibitor; ChEMBL); MAP3K1 (inhibitor; ChEMBL)
AZD-8330: MAP2K1 (inhibitor; ChEMBL, TdgClinicalTrial); MAP2K2 (inhibitor; ChEMBL)
ZAPNOMETINIB: MAP2K1 (inhibitor; GuideToPharmacology)
NEDOMETINIB: MAP2K1 (inhibitor; GuideToPharmacology)
MS432: MAP2K1 (inhibitor; GuideToPharmacology); MAP2K2 (inhibitor; GuideToPharmacology)
MEK INHIBITOR I: MAP2K1 (inhibitor; GuideToPharmacology); MAP2K4 (inhibitor; GuideToPharmacology); MAP2K3 (inhibitor; GuideToPharmacology)
MEK INHIBITOR II: MAP2K1 (inhibitor; GuideToPharmacology); MAP3K8 (inhibitor; GuideToPharmacology)
AZD8330: MAP2K1 (inhibitor; JAX-CKB, MyCancerGenome, TALC); MAP2K2 (inhibitor; MyCancerGenome)
PD325901: MAP2K1 (inhibitor; TALC)
COMPOUND 3 [PMID: 31804822]: MAP2K1 (modulator; GuideToPharmacology)
RO-5068760: MAP2K2 (DTC); MAP2K1 (DTC)
ARRY-300: MAP2K2 (TdgClinicalTrial); MAP2K1 (TdgClinicalTrial); MET (inhibitor; ChEMBL)
RG-7167: MAP2K2 (inhibitor; ChEMBL); MAP2K1 (inhibitor; ChEMBL)
COBIMETINIB FUMARATE: MAP2K2 (inhibitor; ChEMBL); MAP2K1 (inhibitor; ChEMBL)
RO-4987655: MAP2K2 (inhibitor; ChEMBL); MAP2K1 (inhibitor; ChEMBL, GuideToPharmacology)
(R)-STU104: MAP2K3 (GuideToPharmacology)
DARIZMETINIB: MAP2K4 (inhibitor; GuideToPharmacology)
BIX02188: MAP2K5 (inhibitor; GuideToPharmacology); MAPK7 (inhibitor; GuideToPharmacology)
P-toluenesulfonate derivative 1: MAP2K7 (TTD)
Pyridopyrimidine derivative 1: MAP2K7 (TTD)
Benzoimidazole derivative 1: MAP2K7 (TTD)
Benzoimidazole derivative 2: MAP2K7 (TTD)
PMID28594589-Compound-TABLE3C12: MAP2K7 (TTD)
Pyridinone compound 1: MAP2K7 (TTD)
Quinazolines and azaquinazoline derivative 1: MAP2K7 (TTD)
N-(arylamino)sulfonamide derivative 1: MAP2K7 (TTD)
PMID28594589-Compound-TABLE3C1: MAP2K7 (TTD)
Azetidine derivative 2: MAP2K7 (TTD)
Benzoheterocyclic compound 1: MAP2K7 (TTD)
PMID28594589-Compound-TABLE3C14: MAP2K7 (TTD)
PMID28594589-Compound-TABLE3C2: MAP2K7 (TTD)
COMPOUND 1K [PMID: 35912476]: MAP2K7 (inhibitor; GuideToPharmacology)
COMPOUND 8 [PMID: 24044867]: MAP3K11 (inhibitor; GuideToPharmacology)
GNE-8505: MAP3K12 (inhibitor; GuideToPharmacology)
COMPOUND 16D [TAO ET AL., 2009]: MAP3K12 (inhibitor; GuideToPharmacology)
IACS-52825: MAP3K12 (inhibitor; GuideToPharmacology)
COMPOUND 18 [PMID: 34212719]: MAP3K14 (inhibitor; GuideToPharmacology)
